GO term: motor neuron axon guidance
Species: Drosophila melanogaster
Database: Gene Ontology annotations
Description: The process in which the migration of an axon growth cone of a motor neuron is directed to a specific target site in response to a combination of attractive and repulsive cues.
Identifier: GO:0008045
Synonyms: motoneuron axon guidance; motor axon guidance; motor axon pathfinding
Parent terms: is a axon guidance
Child terms with annotated genes: branchiomotor neuron axon guidance (1)
Aspect: biological process
Evidence codes: IBA biological aspect of ancestor; IEA electronic annotation; IGI genetic interaction; IMP mutant phenotype

Genes annotated directly (62):
- spz (spatzle): involved in, IMP PMID:19018662
- NT1 (Neurotrophin 1): involved in, IMP PMID:19018662
- spz5 (spatzle 5): involved in, IMP PMID:19018662
- Abl (Abl tyrosine kinase): involved in, IMP PMID:17568577
- vvl (ventral veins lacking): involved in, IMP PMID:15469973
- trn (tartan): involved in, IMP PMID:18817735
- Gyc76C (Guanylyl cyclase at 76C): involved in, IMP PMID:15282266; IMP PMID:24284209
- ko (knockout): involved in, IMP PMID:9311990
- kermit (kermit): involved in, IMP PMID:24284209
- N (Notch): involved in, IMP PMID:21246649
- fend (forked end): involved in, IMP PMID:11984842
- Ten-m (Tenascin major): involved in, IMP PMID:21857973
- eve (even skipped): involved in, IMP PMID:16085495; IMP PMID:24560702
- Ptp10D (Protein tyrosine phosphatase 10D): involved in, IGI with Lar PMID:11178866; IGI with Lar, Ptp99A PMID:11178866; IGI with Ptp69D PMID:11178866; IGI with Ptp4E, Ptp69D PMID:18237413; 1 more
- unc-5 (unc-5): involved in, IMP PMID:16085495; IMP PMID:24560702; IBA
- haf (hattifattener): involved in, IMP PMID:18817735
- grn (grain): involved in, IMP PMID:22461564
- cher (cheerio): involved in, IMP PMID:21857973
- beat-Ia (beaten path Ia): involved in, IMP PMID:24560702; IBA
- Mmp2 (Matrix metalloproteinase 2): involved in, IMP PMID:18045838
- side (sidestep): involved in, IMP PMID:11301002; IMP PMID:16971470; IMP PMID:19369411
- Dab (Disabled): involved in, IMP PMID:20940230
- Drl-2 (Derailed 2): involved in, IMP PMID:17764943
- dsh (dishevelled): involved in, IMP PMID:17764943
- Rho1 (Rho1): involved in, IMP PMID:17568577
- conv (convoluted): involved in, IMP PMID:18817735
- dally (division abnormally delayed): involved in, IMP PMID:23028146
- Ptp99A (Protein tyrosine phosphatase 99A): involved in, IGI with Lar, Ptp10D PMID:11178866; IGI with Ptp69D PMID:8598046
- NetA (Netrin-A): involved in, IMP PMID:16085495; IBA; IEA
- for (foraging): involved in, IMP PMID:27098704
- fra (frazzled): involved in, IMP PMID:16085495; IMP PMID:17568577; IMP PMID:8861904
- Sdc (Syndecan): involved in, IMP PMID:16213816
- Wnt4 (Wnt oncogene analog 4): involved in, IMP PMID:17764943
- sad (shadow): involved in, IMP PMID:20808815
- Nrg (Neuroglian): involved in, IMP PMID:24560702
- Sema1a (Semaphorin 1a): involved in, IMP PMID:23028146
- Ptp52F (Protein tyrosine phosphatase 52F): involved in, IGI with Ptp4E, Ptp10D PMID:18237413; IBA
- robo1 (roundabout 1): involved in, IMP PMID:20808815
- Cdc42 (Cell division cycle 42): involved in, IMP PMID:17568577
- Glt (Glutactin): involved in, IMP PMID:17764943
- CG6867 (uncharacterized protein): involved in, IMP PMID:17764943
- Cdk5alpha (Cdk5 activator-like protein): involved in, IMP PMID:17368005
- Rac1 (Rac1): involved in, IMP PMID:17568577; IBA
- Sulf1 (Sulfated): involved in, IMP PMID:17764943
- NetB (Netrin-B): involved in, IMP PMID:16085495; IBA; IEA
- Cdk5 (Cyclin-dependent kinase 5): involved in, IMP PMID:17368005
- fz2 (frizzled 2): involved in, IMP PMID:17764943
- tok (tolkin): involved in, IMP PMID:16971470
- caps (capricious): involved in, IMP PMID:18817735
- PlexB (Plexin B): involved in, IMP PMID:23028146; IBA
- Lsp2 (Larval serum protein 2): involved in, IMP PMID:17764943
- tup (tailup): involved in, IMP PMID:15469973
- zfh1 (Zn finger homeodomain 1): involved in, IMP PMID:16458285; IMP PMID:17702602; IMP PMID:24560702
- Oli (Olig family): involved in, IMP PMID:22796650
- beat-IIIc (beaten path IIIc): involved in, IMP PMID:17764943; IBA
- Lar (Leukocyte-antigen-related-like): involved in, IGI with Ptp99A, Ptp10D PMID:11178866; IGI with Ptp10D PMID:11178866; IMP PMID:16213816; IMP PMID:8598047
- trol (terribly reduced optic lobes): involved in, IMP PMID:23028146
- Ptp4E (Protein tyrosine phosphatase 4E): involved in, IGI with Ptp10D, Ptp69D PMID:18237413; IGI with Ptp10D, Ptp52F PMID:18237413
- Fas2 (Fasciclin 2): involved in, IMP PMID:24560702
- Mp (Multiplexin): involved in, IMP PMID:19469789
- Ptp69D (Protein tyrosine phosphatase 69D): involved in, IGI with Ptp10D PMID:11178866; IGI with Ptp4E, Ptp10D PMID:18237413; IGI with Ptp99A PMID:8598046; IMP PMID:8598046
- Lim3 (Lim3): involved in, IMP PMID:15469973

Genes annotated directly: involved in, IBA (6):
beat-Ib, beat-IIIb, beat-IIIa, RhoL, Rac2, beat-Ic
